Organism: Homo sapiens
Source: Enrichr library Rare Diseases AutoRIF Gene Lists
Set type: genes associated with a disease
Resource: https://amp.pharm.mssm.edu/geneshot/

Genes (36):
- ABCA4 (ATP binding cassette subfamily A member 4)
- APOE (apolipoprotein E)
- ARMS2 (age-related maculopathy susceptibility 2)
- BEST1 (bestrophin 1)
- C3 (complement C3)
- CCL2 (C-C motif chemokine ligand 2)
- CCR2 (C-C motif chemokine receptor 2)
- CDKN2A (cyclin dependent kinase inhibitor 2A)
- CFH (complement factor H)
- COL4A1 (collagen type IV alpha 1 chain)
- CRX (cone-rod homeobox)
- CX3CR1 (C-X3-C motif chemokine receptor 1)
- EFEMP1 (EGF-like fibulin extracellular matrix protein 1)
- EFEMP2 (EGF-like fibulin extracellular matrix protein 2)
- EGF (epidermal growth factor)
- ELOVL4 (ELOVL fatty acid elongase 4)
- ERG (ETS transcription factor ERG)
- F3 (coagulation factor III, tissue factor)
- F5 (coagulation factor V)
- FBLN5 (fibulin 5)
- GUCY2D (guanylate cyclase 2D, retinal)
- HEPH (hephaestin)
- HTRA1 (HtrA serine peptidase 1)
- POLE (DNA polymerase epsilon, catalytic subunit)
- PRPH2 (peripherin 2)
- RHO (rhodopsin)
- RPE (ribulose-5-phosphate-3-epimerase)
- SOD1 (superoxide dismutase 1)
- SOD2 (superoxide dismutase 2)
- STS (steroid sulfatase)
- THBS1 (thrombospondin 1)
- TIMP3 (TIMP metallopeptidase inhibitor 3)
- TRPM2 (transient receptor potential cation channel subfamily M member 2)
- TYR (tyrosinase)
- VEGFA (vascular endothelial growth factor A)
- XBP1 (X-box binding protein 1)

Gene list: Doyne honeycomb retinal dystrophy
